tachypnea
Mus musculus, Mouse Genome Informatics, Mammalian Phenotype annotations of single-gene genotypes

rapid breathing

Identifier: MP:0005426
Synonyms: polypnea
Parent terms: is a increased pulmonary respiratory rate

Genes whose perturbation gives this phenotype (13):
- Ilf3 (interleukin enhancer binding factor 3): Ilf3<tm1Pnk>/Ilf3<tm1Pnk> PMID:15746098
- Tpp1 (tripeptidyl peptidase I): Tpp1<tm1Dgen>/Tpp1<tm1Dgen>
- Flnb (filamin, beta): Flnb<skm2>/Flnb<skm2> PMID:23979929
- Tlx3 (T cell leukemia, homeobox 3): Tlx3<tm1Sjk>/Tlx3<tm1Sjk> PMID:10700185
- Lama2 (laminin, alpha 2): Lama2<dy-Pas>/Lama2<dy-Pas> PMID:12609503
- Foxd1 (forkhead box D1): Foxd1<tm1Lai>/Foxd1<tm1Lai> PMID:8666231
- Mecp2 (methyl CpG binding protein 2): Mecp2<tm1.1Jae>/Mecp2<+> PMID:22302819
- Braf (B-Raf proto-oncogene, serine/threonine kinase): Braf<tm1Bbd>/Braf<+> PMID:21383153
- Mcrip1 (MAPK regulated corepressor interacting protein 1): Mcrip1<tm1(KOMP)Vlcg>/Mcrip1<tm1(KOMP)Vlcg> PMID:31240265
- Chd2 (chromodomain helicase DNA binding protein 2): Chd2<Gt(RRBO46)Byg>/Chd2<+> PMID:16810678
- Dnm1l (dynamin 1-like): Dnm1l<Py>/Dnm1l<+> PMID:20585624
- Lmna (lamin A): Lmna<tm1Gbon>/Lmna<tm1Gbon> PMID:15548545
- Adgrf5 (adhesion G protein-coupled receptor F5): Adgrf5<tm1.2Jpbs>/Adgrf5<tm1.2Jpbs> PMID:23590306
